Organism: Macaca mulatta
Source: Gene Ontology annotations
Aspect: biological process
Evidence codes: IEA electronic annotation

Genes annotated directly (2):
- GRM6 (glutamate metabotropic receptor 6): involved in, IEA
- MS4A1 (membrane spanning 4-domains A1): involved in, IEA

GO term: positive regulation of calcium ion import across plasma membrane
Any process that activates or increases the frequency, rate or extent of calcium ion import across plasma membrane.
Identifier: GO:1905665
Synonyms: up regulation of calcium ion import across plasma membrane; up-regulation of calcium ion import across plasma membrane; upregulation of calcium ion import across plasma membrane
Parent terms: is a positive regulation of calcium ion import; is a positive regulation of calcium ion transmembrane transport; is a regulation of calcium ion import across plasma membrane
Regulates: positively regulates calcium ion import across plasma membrane
